long QT syndrome 2
Danio rerio, Alliance of Genome Resources disease annotations

A long QT syndrome that has material basis in dominant inheritance of mutation in the KCNH2 gene on chromosome 7q36.1.

Identifier: DOID:0110645
Synonyms: KCNH2-RELATED LONG QT SYNDROME; LONG QT SYNDROME, BRADYCARDIA-INDUCED; LQT2
Parent terms: is a autosomal dominant disease; is a digenic disease; is a long QT syndrome
Evidence codes: IEA electronic annotation; TAS traceable author statement

Associated genes (4):
- alg10 (ALG10 alpha-1,2-glucosyltransferase): implicated via orthology, IEA based on ALG10B (Hsa)
- kcnh2a (potassium voltage-gated channel subfamily H member 2a): implicated via orthology, IEA based on KCNH2 (Hsa)
- kcnh2b (potassium voltage-gated channel subfamily H member 2b): implicated via orthology, IEA based on KCNH2 (Hsa)
- kcnh6a (potassium voltage-gated channel subfamily H member 6a): implicated, TAS PMID:30047011
